FOXL2 (forkhead box L2)
Homo sapiens, ChEA3 tissue library, circulatory

Content: genes co-expressed with the factor in samples of this tissue

Co-expressed genes (300):
GPR39, PMM1, TAFA3, CTD-2616J11.11, CAMK2N2, TMEM191A, COPS7A, CDK5R2, EPS8L2, ARHGEF5, DRAP1, MANBAL, TLCD1, SH2D5, HCN2, ARHGEF35, PIP4K2C, CCDC184, CYBA, MLF2, UPK2, ITM2C, ZNF239, POLR3H, TBC1D2,
SDC4, EMP3, PIK3R2, FGFBP1, PSG9, RAB34, PLEKHN1, PSG4, ARHGEF34P, CCDC74B, WDR45, SACK1H, PLEK2, SDC1, COPRS, SLC7A5, GPR156, ABTB2, LRRC8E, WNT5B, FBXO41, ACOT7, TFAP2A, ATIC, STEAP3,
MFSD12, AKR1B1, LDOC1, GRIN1, SH3BP1, SMOX, FOXD1, NENF, TMEM198, RHPN2, ALOXE3, LRRC23, RP11-763B22.3, GMPPA, PALM3, CRYBG2, ELK1, TATDN2, DLL3, ASIC1, COTL1, GSS, WWC1, CYS1, APEH,
ENTPD6, SOAT2, P3H2, PYCR3, NME2, MAPK8IP1, S100A11, SLC35H1, YARS1, PPIF, TGFBR3L, BAIAP2L1, C22orf42, HSD17B10, SRM, HMBS, SHBG, IRX2-DT, NSUN5, PDXK, FBXL16, MAGEE1, FTCDNL1, CLCF1, TNNT1,
PRKCD, ASL, CBR1, UPK1A, POLD2, PSMD8, OTX1, ALG3, PYGL, APLP1, LRRC42, TUBB3, IRX5, PPFIA3, ADORA1, RPS6KA4, SLC52A2, NFS1, UBE2Z, AHCY, PPME1, CEACAMP11, PPDPF, CHRNA9, FERMT1,
PKM, HRAS, NFKB2, MPP2, ATG13, ABHD12, TMEM191B, ASB1, PSG7, DMKN, ATG101, HSPBP1, ACY1, NMNAT2, PDCD6, PRDX5, FNDC10, VAX2, DCAF4, AIFM2, KISS1R, B4GALNT1, STYXL1, BRSK1, SYNGR3,
TBCB, RAP1GAP, PFN1, GALNS, SYDE1, POFUT1, AGPAT2, TMEM151A, PERM1, PADI1, ETFB, RPL8, TMEM200B, NAB2, NTMT1, GGT7, ASIP, TBC1D10A, ASB13, SNX8, ITPKA, CBX8, LIF, PLP2, CTD-2331H12.5,
SNTA1, ADGRB2, OR2B6, TSR2, NCDN, SPRYD3, MDH2, CDKN2A, METTL27, CACNG7, CCNE1, GAD1, VPS25, CAPNS1, DVL1, CCL27, HKDC1, RBAK-RBAKDN, PTGES2, CDCP1, S100A5, KCTD14, MEIS3, NUAK2, SEC14L2,
RRP9, RP11-81A22.5, ERI3, POLR1E, ANXA8L1, PSG3, CCDC74A, SLC2A4RG, PRR36, AK8, METRN, OR2A7, EIF6, MARS1, TOM1L1, C19orf25, CITED1, BRSK2, KAAG1, LBX1, CH17-472G23.1, MAP3K6, EIF3I, UBE2CP2, FAM174C,
AIFM1, B3GAT3, PINK1, CARMIL2, CCDC9, NCKIPSD, CDRT15P10, AKT1S1, C1orf53, FAM86C1P, RP11-173M1.5, SLC39A3, IGFL1, PRMT5, TFE3, C1orf216, PCGF1, SLC25A1, SACK1G, SPDYE17, SNX21, GFUS, TPD52L2, PAQR9, F8A1,
GRB7, ARID3C, HMSD, ASPHD1, JOSD2, MAP7, CCNO, MAPKAPK3, ANKRD13C-DT, WFDC2, CPNE7, CAP1, EGFR, PRDM12, ARHGAP1, SFN, METTL1, ADAMTSL5, CENPB, APOM, TNFRSF12A, ZNF622, NT5C, CTAGE15, ERFE,
COL26A1, RP11-149F8.3, DLG5, CAPZB, FOXD4, USB1, TTC7A, OTUD5, ENTR1, PDZK1IP1, MRPL12, SURF1, CFAP90, TPBG, CDIPTOSP, PDZD4, MIF, NBL1, ACOT1, CLIP2, TUBB2A, ADORA2B, KLF14, PEX7, ITPA
